Gene set: Hepatorenal syndrome
Species: Homo sapiens
Database: Enrichr library Rare Diseases AutoRIF ARCHS4 Predictions
Set type: genes associated with a disease
Resource: https://amp.pharm.mssm.edu/geneshot/

Genes (200):
A1CF AADAC ABCB11 ABCB4 ABCC6 ABCG5 ABCG8 ACAA1 ACOT12 ACOX2 ACSM2A ACSM2B ACSM5 ADH1A ADH1C ADH4 ADH6 AFM AGXT AGXT2 AKR1C4 ALB ALDH2 ALDH4A1 AMBP
ANG ANGPTL3 ANPEP AOX1 APCS APOA5 APOC1 APOC2 APOC3 APOC4-APOC2 APOF APOH ARG1 ARHGEF10L ASGR2 ASL BAAT BCL3 BHMT BHMT2 C1QC C2 C3P1 C4A C4BPA
C5 C6 C8A C8B C9 CCL15-CCL14 CD68 CFB CFH CFHR1 CFHR2 CFHR3 CFHR4 CFHR5 CPB2 CREG1 CRYL1 CTSZ CYP27A1 CYP2A6 CYP2C18 CYP2C8 CYP2C9 CYP2D6 CYP2E1
CYP2J2 CYP4A11 CYP4A22 CYP4F2 CYP8B1 DMGDH DPYS EHHADH ENTPD5 EPHX1 F11 F12 F13B F2 F7 F9 FCGRT FGA FGB FGG FGL1 FLVCR2 FMO3 FMO5 FTCD
G6PC1 GATM GBP7 GCKR GJB1 GLYAT GLYCTK GNMT GRN GYS2 H6PD HABP2 HAO1 HAO2 HGD HGFAC HNF4A HNMT HP HPD HPN HPR HPX HRG HSD17B6
INHBC ITIH1 ITIH3 ITIH4 KHK KNG1 LRG1 MAOB MAT1A MBL2 MLXIPL MST1 MTARC2 MTND4P20 NAT2 NINJ1 NR1H4 NR1I2 ORM1 ORM2 OSGIN1 OTC PAH PCK1 PCK2
PGLYRP2 PLA2G12B PLG PLGLB2 PON1 PROC PRODH2 RBP4 RBP5 RGN RP4-608O15.3 RP5-966M1.6 SAA4 SDS SEC16B SELENOP SERPINA1 SERPINA4 SERPINC1 SERPINF2 SLC10A1 SLC22A1 SLC22A7 SLC25A47 SLC28A1
SLC2A2 SLC38A3 SLCO1B1 SLCO2B1 SQOR TDO2 TF TMBIM1 TMEM176A TMEM176B TMPRSS6 TMT1A TNIP1 TOM1 UGT1A3 UGT1A4 UGT1A9 UGT2B10 UGT2B15 UGT2B4 UGT2B7 UROC1 VNN1 VTN XXBAC-BPG116M5.17
